GATOR2 complex
Xenopus laevis, Gene Ontology annotations

A multiprotein subcomplex of the GATOR complex that regulates TORC1 signaling by interacting with the Rag GTPase. In human, this complex consists of WDR24, WDR59, MIOS, SEH1L, and SEC13. In S. cerevisiae, this complex is referred to as SEACAT and contains the Sea2p, Sea3p, Sea4p, Seh1p, Sec13p proteins.

Identifier: GO:0061700
Synonyms: SEACAT complex
Parent terms: is a protein-containing complex; part of Seh1-associated complex
Aspect: cellular component
Evidence codes: ISS sequence or structural similarity

Genes annotated directly: part of, ISS (5):
- wdr24.L (WD repeat domain 24 L homeolog)
- seh1l.L (SEH1 like nucleoporin L homeolog)
- seh1l.S (SEH1 like nucleoporin S homeolog)
- sesn1.L (sestrin 1 L homeolog)
- castor2.L (cytosolic arginine sensor for mTORC1 subunit 2 L homeolog)
